Cell type: Mueller glia cell, Eye
Species: Homo sapiens
Database: CellMarker 2.0
Papers: Single-nuclei RNA-seq on human retinal tissue provides improved transcriptome profiling. Nature communications 2019 (PMID 31848347) | Multi-species single-cell transcriptomic analysis of ocular compartment regulons. Nature communications 2021 (PMID 34584087)
Tissue: Eye
Condition: normal

Marker genes (3):
- CRABP1 (cellular retinoic acid binding protein 1): experiment (PMID 34584087)
- SLC1A3 (solute carrier family 1 member 3): experiment (PMID 31848347)
- DKK3 (dickkopf Wnt signaling pathway inhibitor 3): experiment (PMID 34584087)
